Organism: Homo sapiens
Source: Harmonizome dataset GO Biological Process Annotations 2023
Set type: biological process
Association: gene-biological process associations from curated gene annotations
Measurement: association by literature curation

Genes (86):
EPHB4, DSTYK, ROR1, RBL2, ROR2, PRDX3, INSRR, IRS2, MUSK, RB1, INSR, AXL, CIMAP3, CCNY, ROS1, MST1R, MYCNOS, NLRC5, RET, FLT4, FLT1, EPHA2, NTRK2, MRE11, CDKN1C,
ALK, NTRK1, PDGFRA, FIRRM, FLT3, MET, LDB1, CSF1R, FGFR3, TYRO3, MERTK, ANKRD54, FGFR4, HNRNPU, SOD1, IGF1R, ZNF16, TREM2, NTRK3, RAD50, DDR1, LTK, ERBB2, FGFR1, RBL1,
EGFR, PLCE1, LDB2, EMP2, CDKN1B, CAMKK2, FGFR2, CCNYL1, KDR, NPRL2, ERBB3, MAPT, TTN, VAC14, NBN, ECT2, RYK, ERBB4, CSRP3, NHERF1, FGR, HLA-DRB1, CD74, SLAMF8, CCNYL2,
DDR2, TIE1, TEK, TSPYL2, CD4, DRD4, ZNF622, PDGFRB, SMG8, EPHA1, LOC102724928

Gene list: regulation of kinase activity
Any process that modulates the frequency, rate or extent of kinase activity, the catalysis of the transfer of a phosphate group, usually from ATP, to a substrate molecule. (Gene Ontology, GO_0043549)
Link: http://amigo.geneontology.org/amigo/term/GO_0043549
